cone-rod dystrophy 6
Xenopus tropicalis, Alliance of Genome Resources disease annotations

A cone-rod dystrophy that has material basis in heterozygous mutation in the GUCY2D gene on chromosome 17p13.1.

Identifier: DOID:0111011
Synonyms: Cone degeneration, autosomal dominant progressive; CORD6; RCD2; retinal cone dystrophy 2
Parent terms: is a cone-rod dystrophy; is a retinitis pigmentosa
Evidence codes: IEA electronic annotation

Associated genes (1):
- gucy2d (guanylate cyclase 2D, membrane (retina-specific)): implicated via orthology, IEA based on GUCY2D (Hsa), Gucy2e (Mmu)
